# Schwartz-Jampel Syndrome

Organism: Homo sapiens
Source: DisGeNET, all sources
Class: Disease or Syndrome

Score 0.3 or more (16):
HSPG2, BCL2, COL2A1, COL9A1, COL11A1, FLNA, FLT1, GLB1, KDR, TRAPPC2, VEGFA, CHST3, ADAMTSL2, DLL3, SOST, TRPV4

Score 0.1 to 0.3 (3):
- HLA-A (major histocompatibility complex, class I, A)
- HLA-B (major histocompatibility complex, class I, B)
- HLA-C (major histocompatibility complex, class I, C)

Score below 0.1, mostly text-mined (58):
- GNLY (granulysin)
- HLA-DRB1 (major histocompatibility complex, class II, DR beta 1)
- TLR3 (toll like receptor 3)
- CYP2C9 (cytochrome P450 family 2 subfamily C member 9)
- GZMB (granzyme B)
- HLA-DQB1 (major histocompatibility complex, class II, DQ beta 1)
- IKZF1 (IKAROS family zinc finger 1)
- RBM45 (RNA binding motif protein 45)
- CYP2B6 (cytochrome P450 family 2 subfamily B member 6)
- EGFR (epidermal growth factor receptor)
- CCL17 (C-C motif chemokine ligand 17)
- TNF (tumor necrosis factor)
- ACHE (acetylcholinesterase (Yt blood group))
- AKR1B1 (aldo-keto reductase family 1 member B)
- ANXA1 (annexin A1)
- FASLG (Fas ligand)
- C3AR1 (complement C3a receptor 1)
- C5AR1 (complement C5a receptor 1)
- TPP1 (tripeptidyl peptidase 1)
- CRP (C-reactive protein)
- CYP2C19 (cytochrome P450 family 2 subfamily C member 19)
- CYP2C18 (cytochrome P450 family 2 subfamily C member 18)
- ATN1 (atrophin 1)
- DSP (desmoplakin)
- EPHX1 (epoxide hydrolase 1)
- FDXR (ferredoxin reductase)
- FPR1 (formyl peptide receptor 1)
- GFER (growth factor, augmenter of liver regeneration)
- GJA1 (gap junction protein alpha 1)
- GPT (glutamic--pyruvic transaminase)
- GSTM1 (glutathione S-transferase mu 1)
- CFH (complement factor H)
- HMGB1 (high mobility group box 1)
- IL4 (interleukin 4)
- IL4R (interleukin 4 receptor)
- IL13 (interleukin 13)
- ABCB1 (ATP binding cassette subfamily B member 1)
- SERPINA1 (serpin family A member 1)
- PPARG (peroxisome proliferator activated receptor gamma)
- PTGER3 (prostaglandin E receptor 3)
- SGSH (N-sulfoglucosamine sulfohydrolase)
- SPTBN2 (spectrin beta, non-erythrocytic 2)
- TRBV20OR9-2 (T cell receptor beta variable 20/OR9-2 (non-functional))
- TLR2 (toll like receptor 2)
- BAG6 (BAG cochaperone 6)
- TNFSF14 (TNF superfamily member 14)
- WASF1 (WASP family member 1)
- SPAG9 (sperm associated antigen 9)
- PPIG (peptidylprolyl isomerase G)
- ABCG2 (ATP binding cassette subfamily G member 2 (JR blood group))
- TRAF3IP2 (TRAF3 interacting protein 2)
- CCL27 (C-C motif chemokine ligand 27)
- SETX (senataxin)
- MARCHF1 (membrane associated ring-CH-type finger 1)
- PANK2 (pantothenate kinase 2)
- MIR146A (microRNA 146a)
- MIR18A (microRNA 18a)
- MICA (MHC class I polypeptide-related sequence A)

UMLS: C0036391
